ERCC1
Homo sapiens, miEAA, miRTarBase mature

microRNAs (75):
hsa-let-7b-5p, hsa-miR-106a-5p, hsa-miR-1237-5p, hsa-miR-1266-3p, hsa-miR-1271-3p, hsa-miR-1275, hsa-miR-140-3p, hsa-miR-152-5p, hsa-miR-188-3p, hsa-miR-196a-3p, hsa-miR-1976, hsa-miR-2276-5p, hsa-miR-296-3p, hsa-miR-3135a, hsa-miR-3190-5p, hsa-miR-3606-5p, hsa-miR-371a-5p, hsa-miR-371b-5p, hsa-miR-372-5p, hsa-miR-373-5p, hsa-miR-3918, hsa-miR-3926, hsa-miR-4260, hsa-miR-4432, hsa-miR-4433a-3p,
hsa-miR-4436b-5p, hsa-miR-4488, hsa-miR-450a-2-3p, hsa-miR-451b, hsa-miR-4649-3p, hsa-miR-4665-5p, hsa-miR-4696, hsa-miR-4697-5p, hsa-miR-4704-3p, hsa-miR-4768-3p, hsa-miR-5008-3p, hsa-miR-5008-5p, hsa-miR-508-5p, hsa-miR-513a-5p, hsa-miR-532-3p, hsa-miR-544b, hsa-miR-548ac, hsa-miR-548bb-3p, hsa-miR-548d-3p, hsa-miR-548h-3p, hsa-miR-548s, hsa-miR-548z, hsa-miR-550a-3-5p, hsa-miR-550a-5p, hsa-miR-550b-2-5p,
hsa-miR-551b-5p, hsa-miR-5572, hsa-miR-6070, hsa-miR-6089, hsa-miR-616-5p, hsa-miR-642a-5p, hsa-miR-6501-3p, hsa-miR-6509-3p, hsa-miR-6512-3p, hsa-miR-6720-5p, hsa-miR-6734-3p, hsa-miR-6737-3p, hsa-miR-6751-5p, hsa-miR-6803-5p, hsa-miR-6845-3p, hsa-miR-6846-5p, hsa-miR-6848-5p, hsa-miR-6849-3p, hsa-miR-6889-3p, hsa-miR-6892-3p, hsa-miR-7109-3p, hsa-miR-7109-5p, hsa-miR-7110-3p, hsa-miR-7157-3p, hsa-miR-766-3p
